Organism: Xenopus tropicalis
Source: Alliance of Genome Resources disease annotations
Evidence codes: IEA electronic annotation

Associated genes (1):
- wsb2 (WD repeat and SOCS box containing 2): implicated via orthology, IEA based on WSB2 (Hsa)

Disease: Luo-Agrawal neurodevelopmental syndrome
A syndrome characterized by neurodevelopmental delay, hypotonia, dysmorphic features, and growth restriction with or without structural brain abnormalities that has material basis in homozygous mutation in the WSB2 gene on chromosome 12q24.
Identifier: DOID:0070700
Synonyms: WSB2-RELATED DISORDER
Parent terms: is a autosomal recessive disease; is a syndrome
